Organism: Mus musculus
Source: Alliance of Genome Resources curated wild-type expression
Aspect: anatomical structure

Genes expressed here (9):
- Krt8 (keratin 8): (TS24, immunohistochemistry) PMID:40105200; (TS27, immunohistochemistry) PMID:40105200; 2 more
- Sox9 (SRY (sex determining region Y)-box 9): (TS21, RNA in situ) PMID:39629665
- Pax8 (paired box 8): (TS24, immunohistochemistry) PMID:40105200; (TS27, immunohistochemistry) PMID:40105200; 2 more
- Gfra1 (glial cell line derived neurotrophic factor family receptor alpha 1): (TS24, immunohistochemistry) PMID:40105200; (TS28, immunohistochemistry) PMID:40105200; 2 more
- Arl13b (ADP-ribosylation factor-like 13B): (TS26, immunohistochemistry) PMID:40105200
- Cdh1 (cadherin 1): (TS27, immunohistochemistry) PMID:40105200; (TS26, immunohistochemistry) PMID:40105200; 2 more
- Htra1 (HtrA serine peptidase 1): (TS21, RNA in situ)
- Gja1 (gap junction protein, alpha 1): (TS23, RNA in situ)
- Foxl2 (forkhead box L2): (TS22, immunohistochemistry) PMID:28118982

Structure: rete ovarii of ovary
Identifier: EMAPA:17966
Parent terms: part of ovary
